microRNA set: AUAUGGA
Species: Homo sapiens
Database: miEAA, miRBase Seed family mature

microRNAs (1):
- hsa-miR-8076
